microRNA set: GO0008046 axon guidance receptor activity
Species: Homo sapiens
Database: miEAA, miRWalk GO mature

microRNAs (14):
hsa-miR-125b-5p, hsa-miR-145-5p, hsa-miR-148b-3p, hsa-miR-196a-5p, hsa-miR-217-5p, hsa-miR-25-3p, hsa-miR-331-3p, hsa-miR-342-5p, hsa-miR-423-3p, hsa-miR-455-3p, hsa-miR-615-3p, hsa-miR-758-3p, hsa-miR-92a-3p, hsa-miR-93-5p
